normal cellular response to hydroxyurea
Schizosaccharomyces pombe, PomBase single-locus phenotype annotations

A cellular response phenotype observed in the vegetative growth phase of the life cycle in which the cellular response to hydroxyurea is normal (i.e. indistinguishable from wild type).

Identifier: FYPO:0001926
Synonyms: normal cellular response to HU; normal cellular response to hydroxyurea during vegetative growth
Parent terms: is a normal cellular response to chemical stimulus during vegetative growth
Child terms with annotated genes: normal cell cycle regulation during cellular response to hydroxyurea (25)

Genes whose perturbation gives this phenotype (1):
- eaf1 (RNA polymerase II transcription elongation factor Eaf1): eaf1delta (deletion, cell growth assay) PMID:29032152

Further genes annotated to more specific terms (25):
- bir1 (survivin Bir1)
- cdc2 (cyclin-dependent protein kinase Cdk1/Cdc2)
- cdr1 (serine/threonine protein kinase (NIM1 family) Cdr1/Nim1)
- cdr2 (serine/threonine protein kinase Cdr2)
- cds1 (replication checkpoint kinase cds1)
- chk1 (protein kinase Chk1)
- cid13 (cytoplasmic poly(A) polymerase Cid13)
- crb2 (DNA repair protein)
- dma1 (mitotic spindle checkpoint ubiquitin ligase Dma1)
- mcm4 (MCM DNA helicase complex subunit Mcm4)
- mik1 (M phase inhibitor protein kinase Mik1)
- mrc1 (claspin)
- pcn1 (DNA polymerase delta processivity factor)
- pfh1 (DNA repair and recombination protein)
- rad17 (RFC-like checkpoint protein Rad17)
- rad50 (DNA repair protein Rad50)
- rad51 (RecA family recombinase RAD51)
- rad52 (DNA recombination mediator Rad52 (previously Rad22))
- rad9 (checkpoint clamp complex protein Rad9)
- rqh1 (RecQ type DNA helicase Rqh1)
- ssb1 (DNA replication factor A subunit Ssb1)
- swi1 (replication fork protection complex subunit Swi1)
- swi3 (replication fork protection complex subunit Swi3)
- tel2 (TTT co-chaperone complex LRR repeat subunit Tel2)
- wee1 (protein kinase Wee1)
